# K-12 lipopolysaccharide

Organism: Homo sapiens
Source: Harmonizome dataset CTD Gene-Chemical Interactions
Set type: chemical
Association: gene-chemical associations by manual literature curation
Measurement: association by literature curation

Genes (9):
CASP1, CXCL10, IL10, IL18, IL1B, IL6, MYD88, TLR4, TNF

Link: http://ctdbase.org/detail.go?type=chem&acc=C114999
